Gene set: regulation of cell-cell adhesion mediated by cadherin
Species: Homo sapiens
Database: Harmonizome dataset GO Biological Process Annotations
Description: Any process that modulates the frequency, rate or extent of cell-cell adhesion mediated by cadherin. (Gene Ontology, GO_2000047)
Link: http://amigo.geneontology.org/amigo/term/GO:2000047
Set type: biological process
Association: gene-biological process associations from curated gene annotations
Measurement: association by literature curation

Genes (10):
- RGCC (regulator of cell cycle)
- WNT5A (Wnt family member 5A)
- SERPINF2 (serpin family F member 2)
- MAD2L2 (mitotic arrest deficient 2 like 2)
- FOXA2 (forkhead box A2)
- WNT3A (Wnt family member 3A)
- FOXA1 (forkhead box A1)
- PLG (plasminogen)
- EPCAM (epithelial cell adhesion molecule)
- DENND6A (DENN domain containing 6A)
